ligase activity
Candida parapsilosis CDC317, Gene Ontology annotations

Catalysis of the joining of two molecules, or two groups within a single molecule, using the energy from the hydrolysis of ATP, a similar triphosphate, or a pH gradient.

Identifier: GO:0016874
Synonyms: synthetase activity
Parent terms: is a catalytic activity
Child terms with annotated genes: ligase activity, forming carbon-oxygen bonds (35); ligase activity, forming carbon-sulfur bonds (9); ligase activity, forming carbon-nitrogen bonds (8); ligase activity, forming phosphoric ester bonds (2); proton-transporting ATP synthase activity, rotational mechanism (1)
Aspect: molecular function
Evidence codes: IEA electronic annotation

Genes annotated directly (2):
- CPAR2_107220 (aspartate--tRNA ligase): enables, IEA
- CPAR2_107370 (glutamyl-tRNA(Gln) amidotransferase subunit): enables, IEA

Further genes annotated to more specific terms (53):
- TYS1 (tyrosine--tRNA ligase)
- MSW1 (tryptophan--tRNA ligase)
- GRS1 (glycine--tRNA ligase)
- FAA4 (long-chain fatty acid-CoA ligase)
- CPAR2_603540 (putative serine--tRNA ligase)
- UBA1 (E1 ubiquitin-activating protein)
- CDC60 (leucine--tRNA ligase)
- CPAR2_300450 (dihydrofolate synthase)
- MIS12 (Mis12p)
- LIG4 (DNA ligase (ATP))
- GLN4 (glutamine--tRNA ligase)
- CPAR2_603620 (NEDD8-activating protein)
- CPAR2_603160 (tyrosine--tRNA ligase)
- CPAR2_109290 (arginine--tRNA ligase)
- NAM2 (leucine--tRNA ligase)
- CPAR2_701050 (putative alanine--tRNA ligase)
- CPAR2_600210 (uncharacterized protein)
- CPAR2_703840 (asparagine--tRNA ligase)
- MES1 (methionine--tRNA ligase)
- MSK1 (lysine--tRNA ligase)
- MSM1 (methionine--tRNA ligase)
- MST1 (threonine--tRNA ligase)
- CPAR2_501720 (uncharacterized protein)
- ILS1 (isoleucine--tRNA ligase)
- KRS1 (lysine--tRNA ligase)
- URA2 (bifunctional carbamoylphosphate synthetase/aspartate transcarbamylase)
- CPAR2_601580 (uncharacterized protein)
- SES1 (serine--tRNA ligase)
- UBA2 (E1 ubiquitin-activating protein)
- CPAR2_406900 (putative asparagine synthase)
- THS1 (threonine--tRNA ligase)
- FRS2 (phenylalanine--tRNA ligase subunit alpha)
- CPAR2_102310 (DNA ligase (ATP))
- DPS1-1 (aspartate--tRNA ligase)
- CPAR2_213610 (tRNA threonylcarbamoyladenosine dehydratase)
- MSF1 (phenylalanine--tRNA ligase)
- VAS1 (valine--tRNA ligase)
- DED81 (asparagine--tRNA ligase)
- UBA4 (Uba4p)
- CPAR2_212740 (tetrahydrofolate synthase)
- CPAR2_703820 (proline--tRNA ligase)
- HTS1 (histidine--tRNA ligase)
- WRS1 (tryptophan--tRNA ligase)
- CPAR2_802020 (isoleucine--tRNA ligase)
- CPAR2_801890 (cysteine--tRNA ligase)
- ADE5,7 (bifunctional aminoimidazole ribotide synthase/glycinamide ribotide synthase)
- CPAR2_802990 (uncharacterized protein)
- CPAR2_803080 (uncharacterized protein)
- APG7 (Apg7p)
- CPAR2_802340 (glutamate--tRNA ligase)
- CPAR2_201070 (E1 ubiquitin-activating protein)
- GUS1 (glutamate--tRNA ligase)
- ALA1 (alanine--tRNA ligase)
